Organism: Mus musculus
Source: CellMarker 2.0
Tissue: Kidney
Condition: normal

Marker genes (1):
- Umod (uromodulin): experiment (PMID 35230973)

Cell type: Thick ascending loop of Henle(TALH) cell, Kidney
Papers: Snapshots of nascent RNA reveal cell- and stimulus-specific responses to acute kidney injury. JCI insight 2022 (PMID 35230973)
